Organism: Homo sapiens
Source: Enrichr library Rummagene signatures
Set type: gene sets mined from supplementary tables of open-access papers
Resource: https://rummagene.com/

Labelled up (20):
- ADAMTS8 (ADAM metallopeptidase with thrombospondin type 1 motif 8)
- BMP8A (bone morphogenetic protein 8a)
- BMP8B (bone morphogenetic protein 8b)
- BTNL9 (butyrophilin like 9)
- CEBPA (CCAAT enhancer binding protein alpha)
- EBF4 (EBF transcription factor 4)
- F13A1 (coagulation factor XIII A chain)
- FGA (fibrinogen alpha chain)
- GC (GC vitamin D binding protein)
- HS3ST4 (heparan sulfate-glucosamine 3-sulfotransferase 4)
- IGF2 (insulin like growth factor 2)
- MTHFD1L (methylenetetrahydrofolate dehydrogenase (NADP+ dependent) 1 like)
- NLGN1 (neuroligin 1)
- ORM1 (orosomucoid 1)
- ORM2 (orosomucoid 2)
- PLD5 (phospholipase D family member 5)
- SCD (stearoyl-CoA desaturase)
- SHISA9 (shisa family member 9)
- TLCD1 (TLC domain containing 1)
- TSPAN9 (tetraspanin 9)

Set: PMC7672124-fgene-11-561566.nxml--Up-methylated
Study: PMC7672124
